GO term: dCMP deaminase activity
Species: Saccharomyces cerevisiae S288C
Database: Gene Ontology annotations
Description: Catalysis of the reaction: dCMP + H2O = dUMP + NH4+.
Identifier: GO:0004132
Parent terms: is a hydrolase activity, acting on carbon-nitrogen (but not peptide) bonds, in cyclic amidines; is a deaminase activity
Aspect: molecular function
Evidence codes: IBA biological aspect of ancestor; IEA electronic annotation; IMP mutant phenotype

Genes annotated directly (1):
- DCD1 (deoxycytidine monophosphate deaminase): enables, IMP PMID:3023902; IEA; IBA
